Megalocytic Interstitial Nephritis
Homo sapiens, Rat Genome Database disease ontology annotations

Identifier: DOID:9004652
Synonyms: Transplant megalocytic interstitial nephritis (type)
Parent terms: is a interstitial nephritis
Evidence codes: EXP inferred from experiment

Genes annotated directly (1):
- FAN1 (FANCD2 and FANCI associated nuclease 1): EXP from CTD PMID:22772369
